GO term: diphosphomevalonate decarboxylase activity
Species: Schizosaccharomyces pombe
Database: Gene Ontology annotations
Description: Catalysis of the reaction: (R)-5-diphosphomevalonate + ATP = ADP + CO2 + H+ + isopentenyl diphosphate + phosphate.
Identifier: GO:0004163
Parent terms: is a carboxy-lyase activity
Aspect: molecular function
Evidence codes: IBA biological aspect of ancestor; IEA electronic annotation; ISS sequence or structural similarity

Genes annotated directly (1):
- mvd1 (diphosphomevalonate decarboxylase): enables, IEA; ISS; IBA
